Thioalkalivibrio nitratireducens DSM 14787: curated Gene Ontology annotations
Source: UniProt-GOA
Evidence codes: EXP inferred from experiment; IDA direct assay

anaerobic respiration, using ammonium as electron donor (biological process, GO:0019331)
- nir (Cytochrome c-552): involved in, IDA PMID:16500161

calcium ion binding (molecular function, GO:0005509)
- nir: enables, IDA PMID:16500161

heme binding (molecular function, GO:0020037)
- nir: enables, IDA PMID:16500161

homoserine O-succinyltransferase activity (molecular function, GO:0008899)
- metAS (Homoserine O-succinyltransferase): enables, EXP PMID:28581482

nitrite reductase (cytochrome, ammonia-forming) activity (molecular function, GO:0042279)
- nir: enables, IDA PMID:16500161; enables, EXP PMID:22281743
